Curated Gene Ontology annotations of one organism
Evidence codes: EXP inferred from experiment; IDA direct assay; ISS sequence or structural similarity

'de novo' pyrimidine nucleobase biosynthetic process (biological process, GO:0006207)
- CAD (Multifunctional protein CAD): involved in, ISS

apoptotic process (biological process, GO:0006915)
- STK4 (Serine/threonine-protein kinase 3/4): involved in, ISS

bicarbonate transport (biological process, GO:0015701)
- CFTR (Cystic fibrosis transmembrane conductance regulator): involved in, ISS

cGMP biosynthetic process (biological process, GO:0006182)
- P41319 (C-type natriuretic peptide): acts upstream of, ISS

cellular response to cAMP (biological process, GO:0071320)
- CFTR: involved in, ISS

cellular response to forskolin (biological process, GO:1904322)
- CFTR: involved in, ISS

chloride transmembrane transport (biological process, GO:1902476)
- CFTR: involved in, ISS

hippo signaling (biological process, GO:0035329)
- STK4: involved in, ISS

inner ear development (biological process, GO:0048839)
- KCNQ1 (Potassium voltage-gated channel subfamily KQT member 1): involved in, ISS

inorganic cation import across plasma membrane (biological process, GO:0098659)
- SLC12A2 (Solute carrier family 12 member 2): involved in, IDA PMID:15347682

intestinal absorption (biological process, GO:0050892)
- KCNQ1: involved in, ISS

intracellular pH elevation (biological process, GO:0051454)
- CFTR: involved in, ISS

membrane hyperpolarization (biological process, GO:0060081)
- CFTR: involved in, ISS

membrane repolarization (biological process, GO:0086009)
- KCNQ1: involved in, ISS

multicellular organismal-level water homeostasis (biological process, GO:0050891)
- CFTR: involved in, ISS

proton motive force-driven ATP synthesis (biological process, GO:0015986)
- MT-ATP6 (ATP synthase F(0) complex subunit a): involved in, ISS

proton transmembrane transport (biological process, GO:1902600)
- MT-ATP6: involved in, ISS

receptor guanylyl cyclase signaling pathway (biological process, GO:0007168)
- P41319: involved in, ISS

regulation of gastric acid secretion (biological process, GO:0060453)
- KCNQ1: involved in, ISS

renal absorption (biological process, GO:0070293)
- KCNQ1: involved in, ISS

sperm capacitation (biological process, GO:0048240)
- CFTR: involved in, ISS

transepithelial water transport (biological process, GO:0035377)
- CFTR: involved in, ISS

ATP hydrolysis activity (molecular function, GO:0016887)
- CFTR: enables, ISS

L-lactate dehydrogenase (NAD+) activity (molecular function, GO:0004459)
- ldha (L-lactate dehydrogenase A chain): enables, ISS
- ldhb (L-lactate dehydrogenase B chain): enables, ISS

NADH dehydrogenase (ubiquinone) activity (molecular function, GO:0008137)
- MT-ND4L (NADH-ubiquinone oxidoreductase chain 4L): enables, ISS

aspartate carbamoyltransferase activity (molecular function, GO:0004070)
- CAD: enables, ISS

bicarbonate transmembrane transporter activity (molecular function, GO:0015106)
- CFTR: enables, ISS

carbamoyl-phosphate synthase (ammonia) activity (molecular function, GO:0004087)
- CAD: enables, ISS

carbamoyl-phosphate synthase (glutamine-hydrolyzing) activity (molecular function, GO:0004088)
- CAD: enables, ISS

chloride channel activity (molecular function, GO:0005254)
- CFTR: enables, ISS

chloride transmembrane transporter activity (molecular function, GO:0015108)
- CFTR: enables, ISS

creatine kinase activity (molecular function, GO:0004111)
- P26460 (Creatine kinase B-type): enables, ISS

cytochrome-c oxidase activity (molecular function, GO:0004129)
- MT-CO3 (Cytochrome c oxidase subunit 3): enables, ISS
- MT-CO1 (Cytochrome c oxidase subunit 1): enables, ISS
- MT-CO2 (Cytochrome c oxidase subunit 2): enables, ISS

delayed rectifier potassium channel activity (molecular function, GO:0005251)
- KCNQ1: enables, ISS

dihydroorotase activity (molecular function, GO:0004151)
- CAD: enables, ISS

glutaminase activity (molecular function, GO:0004359)
- CAD: enables, ISS

glutamine synthetase activity (molecular function, GO:0004356)
- P41320 (Glutamine synthetase, mitochondrial): enables, ISS

intracellularly ATP-gated chloride channel activity (molecular function, GO:0005260)
- CFTR: enables, ISS

metal ion transmembrane transporter activity (molecular function, GO:0046873)
- SLC12A2: enables, IDA PMID:15347682

outward rectifier potassium channel activity (molecular function, GO:0015271)
- KCNQ1: enables, ISS

phosphatidylinositol-4,5-bisphosphate binding (molecular function, GO:0005546)
- KCNQ1: enables, ISS

protein homodimerization activity (molecular function, GO:0042803)
- CRYAB (Alpha-crystallin B chain): enables, ISS

protein serine kinase activity (molecular function, GO:0106310)
- STK4: enables, ISS

protein serine/threonine kinase activity (molecular function, GO:0004674)
- STK4: enables, ISS

proton channel activity (molecular function, GO:0015252)
- MT-ATP6: enables, ISS

voltage-gated potassium channel activity (molecular function, GO:0005249)
- KCNQ1: enables, ISS

zinc ion binding (molecular function, GO:0008270)
- CAD: enables, ISS

apical plasma membrane (cellular component, GO:0016324)
- CFTR: located in, EXP PMID:1718999

basal plasma membrane (cellular component, GO:0009925)
- P26460: located in, EXP PMID:1310991

basolateral plasma membrane (cellular component, GO:0016323)
- KCNQ1: located in, ISS

cell periphery (cellular component, GO:0071944)
- SLC12A2: located in, IDA PMID:15347682

cytoplasm (cellular component, GO:0005737)
- cryaa (Alpha-crystallin A chain): located in, ISS
- STK4: located in, ISS
- P41320: located in, EXP PMID:7914934
- CAD: located in, ISS
- KCNQ1: located in, ISS

cytoplasmic vesicle membrane (cellular component, GO:0030659)
- KCNQ1: located in, ISS

early endosome (cellular component, GO:0005769)
- KCNQ1: colocalizes with, ISS

early endosome membrane (cellular component, GO:0031901)
- CFTR: located in, ISS

endoplasmic reticulum (cellular component, GO:0005783)
- KCNQ1: located in, ISS; colocalizes with, ISS

endoplasmic reticulum membrane (cellular component, GO:0005789)
- CFTR: located in, ISS

extracellular region (cellular component, GO:0005576)
- pomc (Pro-opiomelanocortin): located in, ISS

membrane (cellular component, GO:0016020)
- CFTR: located in, ISS
- atn1 (Sodium/potassium-transporting ATPase subunit alpha): located in, ISS

membrane raft (cellular component, GO:0045121)
- KCNQ1: located in, ISS

mitochondrial inner membrane (cellular component, GO:0005743)
- MT-CO3: located in, ISS
- MT-CO1: located in, ISS
- MT-CO2: located in, ISS
- mt-cyb (Cytochrome b): located in, ISS

mitochondrion (cellular component, GO:0005739)
- P41320: located in, EXP PMID:7914934
- P26460: located in, ISS

monoatomic ion channel complex (cellular component, GO:0034702)
- KCNQ1: part of, ISS

nucleus (cellular component, GO:0005634)
- cryaa: located in, ISS
- STK4: located in, ISS
- CAD: located in, ISS

plasma membrane (cellular component, GO:0005886)
- CFTR: located in, ISS
- KCNQ1: located in, ISS

proton-transporting ATP synthase complex (cellular component, GO:0045259)
- MT-ATP6: part of, ISS

recycling endosome membrane (cellular component, GO:0055038)
- CFTR: located in, ISS

respiratory chain complex I (cellular component, GO:0045271)
- MT-ND4L: part of, ISS

respiratory chain complex IV (cellular component, GO:0045277)
- MT-CO3: part of, ISS
- MT-CO1: part of, ISS
- MT-CO2: part of, ISS

Organism: Squalus acanthias
